Organism: Mus musculus
Source: Mouse Genome Informatics, Mammalian Phenotype annotations of single-gene genotypes

Genes whose perturbation gives this phenotype (19):
- C1qa (complement component 1, q subcomponent, alpha polypeptide): C1qa<tm1Mjw>/C1qa<tm1Mjw> PMID:9590289
- Fasl (Fas ligand): Fasl<tm1.1Ast>/Fasl<tm1.1Ast> PMID:19794494
- Bcl2l11 (BCL2 like 11): Bcl2l11<tm1.1Ast>/Bcl2l11<tm1.1Ast> PMID:10576740
- Col4a4 (collagen, type IV, alpha 4): Col4a4<bwk>/Col4a4<bwk> PMID:24522496
- Kit (Kit proto-oncogene receptor tyrosine kinase): Kit<W>/Kit<W-v> PMID:16180252
- Ccr1 (C-C motif chemokine receptor 1): Ccr1<tm1Cge>/Ccr1<tm1Cge> PMID:10587518
- Col4a3 (collagen, type IV, alpha 3): Col4a3<tm1Jhm>/Col4a3<tm1Jhm> PMID:8947561
- Serpine1 (serine (or cysteine) peptidase inhibitor, clade E, member 1): Serpine1<tm1Mlg>/Serpine1<tm1Mlg> PMID:12897066
- Nphs2 (nephrosis 2, podocin): Nphs2<tm1Antc>/Nphs2<tm1Antc> PMID:14701729
- Cd1d1 (CD1d1 antigen): Cd1d1<tm1Luc>/Cd1d1<tm1Luc> PMID:12902521
- Tnfrsf13b (tumor necrosis factor receptor superfamily, member 13b): Tnfrsf13b<tm1Vmd>/Tnfrsf13b<tm1Vmd> PMID:12594954
- Gas6 (growth arrest specific 6): Gas6<tm1Hiar>/Gas6<tm1Hiar> PMID:12122116
- Wt1 (WT1 transcription factor): Wt1<tm2Hst>/Wt1<+> PMID:10077614
- Magi2 (membrane associated guanylate kinase, WW and PDZ domain containing 2): Magi2<tm1Key>/Magi2<tm1Key> PMID:25271328
- Fas (Fas cell surface death receptor): Fas<lpr>/Fas<lpr>; Fas<lpr>/Fas<lpr> PMID:17073941
- Hmox1 (heme oxygenase 1): Hmox1<tm1Poss>/Hmox1<tm1Poss> PMID:9380735
- Ncf2 (neutrophil cytosolic factor 2): Ncf2<tm1b(EUCOMM)Wtsi>/Ncf2<tm1b(EUCOMM)Wtsi> PMID:28471497
- Cd151 (CD151 antigen): Cd151<tm1Nki>/Cd151<tm1Nki> PMID:17015618
- Nfe2l2 (nuclear factor, erythroid derived 2, like 2): Nfe2l2<tm1Mym>/Nfe2l2<tm1Mym> PMID:11576348

Phenotype: glomerular crescent
formation of a crescent-shaped (semi-lunar) glomerular lesion corresponding to extracapillary proliferation of Bowman's capsular epithelium and acquiring a fibroblast-like spindled morphology, possibly stimulated by release of fibrinogen from a ruptured glomerular basement membrane; epithelial crescents occur in aggressive forms of glomerulonephritis, may be accompanied by collagen and fibrin deposition and/or monocyte and macrophage proliferation, may protrude into Bowman's space, and ultimately compress and destroy the glomerular tuft
Identifier: MP:0011506
Parent terms: is a abnormal renal glomerulus morphology
